Organism: Rattus norvegicus
Source: PathWhiz, Enrichment Map gene sets
Note: members projected from human orthologs

Genes (25):
Camkk1, Camkk2, Chuk, Fadd, Ikbkb, Ikbkg, Il1a, Il1r1, Irak1, Map3k1, Map3k14, Map3k7, Myd88, Ncoa3, Nfkb1, Nfkbia, Rela, Ripk1, Tlr4, Tnf, Tnfrsf1a, Tnfrsf1b, Tradd, Traf6, Ubc

Pathway: NF-kB Signaling Pathway
Identifier: PW064818
